Organism: Homo sapiens
Source: Harmonizome dataset GeneRIF Biological Term Annotations
Set type: biological term
Association: gene-biological term associations from literature-supported statements describing functions of genes
Measurement: association by literature curation

Genes (8):
ANK3 CDKN1B IGFBP3 MKI67 PCNA SCN10A SCN11A TRPA1

Gene list: neuromas
